Set: PMC4288522 F1
Species: Homo sapiens
Database: Enrichr library PFOCR Pathways 2023
Study: PMC4288522
Set type: genes read from a pathway figure of a published paper
Resource: https://pfocr.wikipathways.org/

Genes (13):
DEPTOR, IRS1, MLST8, MTOR, NF1, NF2, PDK1, PTEN, RHEB, RICTOR, SGK1, TSC1, TSC2
